Organism: Homo sapiens
Source: GenCC gene-disease validity submissions

Genes (9):
- ANK2 (ankyrin 2): limited (autosomal dominant, Genomics England PanelApp)
- CALM1 (calmodulin 1): moderate (autosomal dominant, ClinGen) PMID:10197534 PMID:12707260
- CALM2 (calmodulin 2): moderate (autosomal dominant, ClinGen) PMID:10197534 PMID:12707260; strong (autosomal dominant, Genomics England PanelApp); moderate (autosomal dominant, G2P) PMID:24917665 PMID:25557436
- CALM3 (calmodulin 3): moderate (autosomal dominant, ClinGen) PMID:10197534 PMID:12707260; moderate (autosomal dominant, G2P) PMID:27516456 PMID:31170290
- CASQ2 (calsequestrin 2): moderate (autosomal dominant, ClinGen) PMID:9287354 PMID:16908766; definitive (autosomal recessive, ClinGen) PMID:9287354 PMID:11401939
- KCNJ2 (potassium inwardly rectifying channel subfamily J member 2): limited (autosomal dominant, Genomics England PanelApp)
- RYR2 (ryanodine receptor 2): definitive (autosomal dominant, ClinGen) PMID:2380170 PMID:11208676; definitive (autosomal dominant, G2P) PMID:11208676 PMID:12093772
- TECRL (trans-2,3-enoyl-CoA reductase like): definitive (autosomal recessive, ClinGen) PMID:27861123 PMID:30790670
- TRDN (triadin): definitive (autosomal recessive, ClinGen) PMID:8550602 PMID:11069905

Shown not to apply (3):
- ANK2 : disputed evidence (autosomal dominant, ClinGen) PMID:12571597 PMID:15178757; disputed evidence (autosomal dominant, G2P) PMID:34557911
- KCNJ2 : disputed evidence (autosomal dominant, ClinGen) PMID:16818210 PMID:19843922; disputed evidence (autosomal dominant, G2P) PMID:34557911
- PKP2 (plakophilin 2): disputed evidence (autosomal dominant, ClinGen) PMID:8922383 PMID:28740174; disputed evidence (autosomal dominant, G2P) PMID:34557911

Disease: catecholaminergic polymorphic ventricular tachycardia
Identifier: MONDO:0017990
